Organism: Homo sapiens
Source: miEAA, GO Annotations indirect mature

microRNAs (1):
- hsa-miR-335-5p

microRNA set: ganglioside binding (GO:0035594)
